Lachesis muta muta: curated Gene Ontology annotations
Source: UniProt-GOA
Evidence codes: EXP inferred from experiment; IDA direct assay; ISS sequence or structural similarity; NAS non-traceable author statement

extracellular region (cellular component, GO:0005576)
- P0DRJ7 (Kallikrein-like enzyme LV-Ka): located in, IDA PMID:12821319
- P0DUN7 (Basic phospholipase A2 homolog LmutTX): located in, EXP PMID:29067765
- Q27J49 (Bradykinin-potentiating and C-type natriuretic peptides): located in, IDA PMID:29410030; located in, IDA PMID:16277978; located in, IDA PMID:15876444
- P22796 (Snake venom metalloproteinase hemorrhagic factor 2): located in, IDA PMID:10400290; located in, EXP PMID:2026257
- P31990 (Disintegrin lachesin): located in, EXP PMID:8419314

mitochondrial inner membrane (cellular component, GO:0005743)
- MT-CYB (Cytochrome b): located in, ISS

venom-mediated disruption of extracellular matrix in another organism (biological process, GO:0044523)
- P22796: involved in, IDA PMID:10400290

venom-mediated edema (biological process, GO:0044398)
- P22796: involved in, IDA PMID:10400290

venom-mediated hemorrhage (biological process, GO:0044358)
- P22796: involved in, IDA PMID:10400290

venom-mediated myocyte killing in another organism (biological process, GO:0044522)
- P22796: involved in, IDA PMID:10400290

venom-mediated suppression of bradykinin-dependent vasodilation (biological process, GO:0140163)
- Q27J49: involved in, IDA PMID:16277978

venom-mediated vasodilation by activation of bradykinin receptor signaling pathway (biological process, GO:0140162)
- P0DRJ7: involved in, IDA PMID:12821319

venom-mediated vasodilation via suppression of angiotensin maturation (biological process, GO:0140166)
- Q27J49: involved in, IDA PMID:29410030

A2-type glycerophospholipase activity (molecular function, GO:0004623)
- P0C932 (Acidic phospholipase A2 1): enables, IDA PMID:10728833

heterotrimeric G-protein binding (molecular function, GO:0032795)
- Q27J49: enables, IDA PMID:16277978

metalloendopeptidase inhibitor activity (molecular function, GO:0008191)
- Q27J49: enables, IDA PMID:29410030

peptidase activity (molecular function, GO:0008233)
- P22796: enables, IDA PMID:10400290

receptor antagonist activity (molecular function, GO:0048019)
- Q27J49: enables, NAS PMID:16277978

serine-type endopeptidase activity (molecular function, GO:0004252)
- P0DRJ7: enables, IDA PMID:12821319

toxin activity (molecular function, GO:0090729)
- P0DRJ7: enables, IDA PMID:12821319
- Q27J49: enables, IDA PMID:29410030; enables, IDA PMID:16277978
